Organism: Homo sapiens
Source: ChEA3 tissue library, all tissues
Content: genes co-expressed with the factor in samples of this tissue

Co-expressed genes (300):
NKAIN2, TAC1, DIP2C-AS1, RND3, NREP, MLLT11, ZNF530, TUBA1A, ZNF606, ZNF440, ADD2, SLC16A14, AMER2, FNBP1L, MAP2, SLC17A8, DCX, TATDN1P1, TTC3, PTBP2, ZFP62, HNRNPDL, ZNF879, ANK2, DPY19L3,
SSBP2, GSTA4, CXADR, ZNF772, RANP4, SOX4, TRIM2, AKT3, STMN1, DPYSL2, ZNF804A, GDAP1, ZNF286B, ROBO2, VBP1, KCNH7, TP53BP1, AP000857.2, ST8SIA2, RP11-565J7.1, MN1, RP11-153M3.1, CBX5, RUFY3, WSB1,
APC, PGAP1, ZNF382, SOX11, NBEA, PPFIA2, CEP170, PFN2, RP11-474L23.3, RUNX1T1, CRMP1, ZSCAN2, LCOR, DHX36, TMEM167A, CNTNAP3B, WDR47, GGT8P, MARCHF6, LVRN, SRP9, JAKMIP2, ATAT1, ZNF286A, AIMP1P1,
ENAH, HSDL1, ZNF253, KIF21A, NFIB, ACVR2A, C18orf32, FEZ1, MAP1B, SOX5, DPYSL5, PJA1, SYT1, ZNF292, ZNF43, DDX5, ZNF714, CREB1, SYBU, TCF4, FBXO21, LRRC49, YWHAQ, SLC6A15, KCNQ3,
ZNF484, NKTR, SRGAP3, MAGI1, SETBP1, ST6GAL2, PLCB1, FZD3, RIMKLB, AASDHPPT, ATF7IP, UNC79, CEP95, FXYD6, MORF4L1, PGM2L1, RP11-619A10.1, ZNF708, MAPK8, MPPED2, ZNF124, ZNF486, MYEF2, ZNF195, FAM171B,
CCDC66, NCAM1, NRCAM, MAPK10, ANKRD36, EPHA4, CH17-39B16.2, MSANTD3-TMEFF1, ZC2HC1A, ZUP1, CADM1, MAGED4B, EFR3B, PCM1, KIDINS220, ZNF737, SLC44A5, VN1R76P, RTN1, DRAXIN, RP11-874G11.1, NUDT11, TUBB2B, ZNF214, TAGLN3,
BRD3, PTPRD, ARHGAP21, IFT81, RSPRY1, XPR1, C3orf70, NFIA, ZNF569, GNG2, TULP4, POU3F3, RUFY2, PKIA, PCDHB2, SCAPER, BCL11A, PPP4R3B, USP49, RBBP4, PXYLP1, ZDHHC17, CLASP2, TOX3, DTWD1,
HDAC2, CSRNP3, RCN2, DSEL, RAB28P5, ZNF529, ZNF426, ZNF644, WNK3, PJA2, BTF3L4, ZNF473, CEP170P1, MARK1, CCDC88A, KIAA1549, RAB3C, MYT1L, QRFP, KLHL9, SNTG1, EXOC5, ATRX, ELAVL2, HCN3,
ZNF605, KDM5B, KLHL7, PIK3R3, NEXMIF, SMARCE1, NETO2, DLG2, ARRDC3, CALM2, CNTNAP2, MARCKS, AMN1, FAM117B, PHIP, ACTL6B, PHF6, ZNF280C, RNF180, SMAP1, UBE2E3, ODF2L, LCORL, ELAVL4, MAGED1,
ATL1, EPB41L5, RP3-403A15.5, THSD7A, PNMA2, JPT1, MRPS21P8, DOCK1, AP3B2, HNRNPH3, ZNF776, GRIA1, LUC7L, REV3L, ADAM3B, NLGN3, ZNF677, AGO3, NWD2, HNRNPR, ZNF93, NR2C1, NKAIN3, MACROH2A2, KLF7,
SRRM4, USP11, MTCL3, DMTF1, WASF1, TBCAP2, ZNF91, CADM2, BMS1P1, STOX2, CTNNA2, LRRN3, ETNK1, ZNF184, IGDCC4, ZNF451, TENM4, ACTG1P9, NIN, UBA52P6, SPAST, MRPL42, TIA1, LRCH2, NOVA1,
SRSF11, SRSF6, CHD7, REEP1, PAK5, SCN3A, RBFOX2, ROBO1, RP4-614C10.1, ATCAY, RO60, EEF1A1P32, NUP54, TUBB3, RPL31P58, PCDHB14, ENO4, RBM41, TMSB15A, MGA, ZNF92, CDH2, GRIA3, ST8SIA1, RPL18P10

Transcription factor: ZNF84 (zinc finger protein 84)
